lipid biosynthetic process
Macaca mulatta, Gene Ontology annotations

The chemical reactions and pathways resulting in the formation of lipids, compounds soluble in an organic solvent but not, or sparingly, in an aqueous solvent.

Identifier: GO:0008610
Synonyms: lipid anabolism; lipid biosynthesis; lipid formation; lipid synthesis; lipogenesis
Parent terms: is a lipid metabolic process; is a biosynthetic process
Child terms with annotated genes: fatty acid biosynthetic process (88); steroid biosynthetic process (55); isoprenoid biosynthetic process (25); ether lipid biosynthetic process (9); phospholipid biosynthetic process (181); glycolipid biosynthetic process (64); sphingolipid biosynthetic process (75); glycerolipid biosynthetic process (165); neutral lipid biosynthetic process (23); fatty acid derivative biosynthetic process (22)
Aspect: biological process
Further genes annotated only to more specific terms: 395
Evidence codes: IBA biological aspect of ancestor; IEA electronic annotation

Genes annotated directly (3):
- LOC697753: involved in, IBA
- AGPS (alkylglycerone phosphate synthase): involved in, IBA; IEA
- F7GAY0: involved in, IBA; IEA

Genes annotated directly: involved in, IEA (23):
A0A1D5QBT1 ACACA ACLY ACSL1 ACSS2 BCKDK CH25H FAR1 FASN FAXDC2 FDFT1 FDPS GPAT4 HSD17B12 HSD17B3 MLXIPL MSMO1 OLAH PRKAA1 PRKAA2 RICTOR SC5D SREBF1
